# adenosine catabolic process

Organism: Canis lupus familiaris
Source: Gene Ontology annotations
Aspect: biological process
Evidence codes: IBA biological aspect of ancestor; IEA electronic annotation

The chemical reactions and pathways resulting in the breakdown of adenosine, adenine riboside, a ribonucleoside found widely distributed in cells of every type as the free nucleoside and in combination in nucleic acids and various nucleoside coenzymes.

Genes annotated directly (4):
- ADA (adenosine deaminase): involved in, IBA; IEA
- URAD (ureidoimidazoline (2-oxo-4-hydroxy-4-carboxy-5-) decarboxylase): involved in, IEA
- XDH (xanthine dehydrogenase): involved in, IEA
- MAPDA (N6-Methyl-AMP deaminase): involved in, IBA; IEA

Identifier: GO:0006154
Synonyms: adenosine breakdown; adenosine catabolism; adenosine degradation
Parent terms: is a adenosine metabolic process; is a purine ribonucleoside catabolic process
